# NAD+-protein-tyrosine ADP-ribosyltransferase activity

Organism: Rattus norvegicus
Source: Gene Ontology annotations
Aspect: molecular function
Evidence codes: IEA electronic annotation; ISO sequence orthology; ISS sequence or structural similarity

Catalysis of the reaction: L-tyrosyl-[protein] + NAD+ = H+ + nicotinamide + O-(ADP-D-ribosyl)-L-tyrosyl-[protein].

Genes annotated directly (1):
- Parp1 (poly (ADP-ribose) polymerase 1): enables, ISS; IEA; ISO

Identifier: GO:0140808
Parent terms: is a NAD+-protein mono-ADP-ribosyltransferase activity
